# peptidyl-tRNA hydrolase activity

Organism: Gallus gallus
Source: Gene Ontology annotations
Aspect: molecular function
Evidence codes: IBA biological aspect of ancestor; IEA electronic annotation

Catalysis of the reaction: an N-acyl-L-alpha-aminoacyl-tRNA + H2O = an N-acyl-L-amino acid + a tRNA + H+.

Genes annotated directly (3):
- MRPL58 (mitochondrial ribosomal protein L58): enables, IEA; IBA
- PTRH2 (peptidyl-tRNA hydrolase 2): enables, IEA; IBA
- PTRHD1 (peptidyl-tRNA hydrolase domain containing 1): enables, IEA

Identifier: GO:0004045
Synonyms: aminoacyl-tRNA hydrolase reaction
Parent terms: is a carboxylic ester hydrolase activity; is a catalytic activity, acting on a tRNA
